# propionyl-CoA biosynthetic process

Organism: Mus musculus
Source: Gene Ontology annotations
Aspect: biological process
Evidence codes: IEA electronic annotation; ISO sequence orthology

The chemical reactions and pathways resulting in the formation of propionyl-CoA.

Genes annotated directly (1):
- Acat1 (acetyl-Coenzyme A acetyltransferase 1): involved in, IEA; ISO

Identifier: GO:1902860
Synonyms: propionyl-CoA anabolism; propionyl-CoA biosynthesis; propionyl-CoA formation; propionyl-CoA synthesis
Parent terms: is a fatty-acyl-CoA biosynthetic process; is a propionyl-CoA metabolic process
